GO term: negative regulation of termination of RNA polymerase II transcription, poly(A)-coupled
Species: Sus scrofa
Database: Gene Ontology annotations
Description: Any process that stops, prevents or reduces the frequency, rate or extent of termination of RNA polymerase II transcription, poly(A)-coupled.
Identifier: GO:2000805
Parent terms: is a negative regulation of termination of RNA polymerase II transcription; is a regulation of termination of RNA polymerase II transcription, poly(A)-coupled
Regulates: negatively regulates termination of RNA polymerase II transcription, poly(A)-coupled
Aspect: biological process
Evidence codes: IBA biological aspect of ancestor; IEA electronic annotation

Genes annotated directly (2):
- SCAF4 (SR-related CTD associated factor 4): involved in, IBA; IEA
- SCAF8 (SR-related CTD associated factor 8): involved in, IEA
